# GOBP_CELL_SURFACE_TOLL_LIKE_RECEPTOR_SIGNALING_PATHWAY

Organism: Homo sapiens
Source: MSigDB 2026.2.Hs, GO biological process

cell surface toll-like receptor signaling pathway

Members (72):
CD36, MYD88, PIK3AP1, OAS1, IRF3, DAB2IP, LTF, TRIM32, MIR200C, SCIMP, RELA, TRAF6, ZNRF1, RAB11FIP2, MAP3K7, RAB7B, BPIFB1, TAX1BP1, TLR6, MIR20A, MIR200B, S100A14, TBK1, TIRAP, TICAM1,
MIR149, NINJ1, MFHAS1, PJA2, TLR1, AP3B1, TNIP3, TRAF3, HMGB1, ECSIT, NMI, TLR5, MIR140, TNFAIP3, TLR4, IRAK2, PIK3R1, ACOD1, MIR210, CYBA, F2RL1, TREM2, PTPN22, IRAK4, TRIL,
PRKCE, IFI35, MIR708, WDFY1, SQSTM1, CHUK, LBP, MIR146A, APPL1, TICAM2, NR1D1, RIPK2, IRAK1, APPL2, LY96, CD14, NFKBIA, LYN, NR1H3, TNIP2, TLR2, LILRA2

Exact source: GO:0140895
